Organism: Rattus norvegicus
Source: SMPDB, Enrichment Map gene sets
Note: members projected from human orthologs

Genes (8):
Cyp51, Dhcr24, Dhcr7, Ebp, Hsd17b7, Lbr, Msmo1, Sc5d

Pathway: Kandutsch-Russell Pathway (Cholesterol Biosynthesis)
Identifier: SMP0121060
